# LPPG:FO 2-phospho-L-lactate transferase activity

Organism: Nakaseomyces glabratus CBS 138
Source: Gene Ontology annotations
Aspect: molecular function
Evidence codes: IEA electronic annotation

Catalysis of the reaction: 7,8-didemethyl-8-hydroxy-5-deazariboflavin + lactyl-2-diphospho-5'-guanosine = coenzyme F420-0 + GMP.

Genes annotated directly (1):
- CAGL0H03619g: enables, IEA

Identifier: GO:0043743
Parent terms: is a phosphotransferase activity, alcohol group as acceptor
